Term: microphthalmia
Species: Homo sapiens
Database: DISEASES (Jensen lab), knowledge channel; confidence from 1 to 5
Description: An eye disease where one or both eyeballs are abnormally small.
Identifier: DOID:10629
Synonyms: anophthalmia/microphthalmia; microphthalmos
Parent terms: is a eye disease; is a Eye Abnormalities
Child terms with annotated genes: syndromic microphthalmia (3)

Genes annotated directly: confidence 5, MedlinePlus (35):
SALL4, ALX1, COL4A1, NDUFB11, CRYAA, BMP7, PORCN, NDP, GLI2, NHS, RERE, GJA8, LRP5, YAP1, PAX6, ATOH7, GJA1, RPGRIP1L, PXDN, FOXE3, PITX3, RAB3GAP1, PQBP1, KMT2D, CHD7,
SALL1, TMX3, TFAP2A, COX7B, C12orf57, TBC1D32, MAF, CRYBA4, FRAS1, FNBP4

Genes annotated directly: confidence 4, UniProtKB-KW (4):
SNX3 FZD5 CAPN15 NUP188

Genes annotated directly: confidence 5, MedlinePlus | confidence 4, UniProtKB-KW (27):
ABCB6, ALDH1A3, BCOR, BMP4, GDF3, GDF6, HCCS, HMGB3, HMX1, MAB21L2, MFRP, MITF, NAA10, OTX2, PRSS56, RARB, RAX, RBP4, SHH, SIX6, SMCHD1, SMOC1, SOX2, STRA6, TENM3,
VAX1, VSX2
